Organism: Homo sapiens
Source: Gene Ontology annotations
Aspect: biological process
Evidence codes: IBA biological aspect of ancestor; IDA direct assay; IEA electronic annotation; IMP mutant phenotype; ISS sequence or structural similarity

Genes annotated directly (9):
- CRACD (capping protein inhibiting regulator of actin dynamics): involved in, ISS
- CXADR (CXADR cell adhesion molecule): involved in, IMP PMID:15304526
- ILDR1 (immunoglobulin like domain containing receptor 1): involved in, ISS; IEA
- LACRT (lacritin): involved in, IDA (occurs in corneal epithelium) PMID:25034600
- LSR (lipolysis stimulated lipoprotein receptor): involved in, ISS
- MIR204 (microRNA 204): acts upstream of, IDA PMID:20056717
- PIWIL4 (piwi like RNA-mediated gene silencing 4): involved in, IMP PMID:28025795
- PKP3 (plakophilin 3): involved in, ISS; IEA
- SCRIB (scribble planar cell polarity protein): involved in, ISS

Genes annotated directly: involved in, IBA (5):
- FRAS1 (Fraser extracellular matrix complex subunit 1)
- FREM1 (FRAS1 related extracellular matrix 1)
- FREM2 (FRAS1 related extracellular matrix 2)
- FREM3 (FRAS1 related extracellular matrix 3)
- PRRC1 (proline rich coiled-coil 1)

Further genes annotated to more specific terms (22):
HSPB1, HTR4, IL10RA, IL17A, INAVA, MUC13, MUC2, MUC4, MUC6, NOD2, NR1I2, PBLD, RBP4, SERPINA3, SOX9, STRAP, TFF1, TFF2, TFF3, TLR4, TLR9, VSIG1

GO term: epithelial structure maintenance
A tissue homeostatic process required for the maintenance of epithelial structure.
Identifier: GO:0010669
Parent terms: is a tissue homeostasis
Child terms with annotated genes: maintenance of gastrointestinal epithelium (23)
